# colon submucosa

Organism: Mus musculus
Source: Alliance of Genome Resources curated wild-type expression
Aspect: anatomical structure

Genes expressed here (1):
- Adamts15 (ADAM metallopeptidase with thrombospondin type 1 motif 15): (TS28, immunohistochemistry) PMID:24220035

Identifier: EMAPA:27379
Parent terms: part of colon
